Organism: Mus musculus
Source: miEAA, miRTarBase mature

microRNAs (1):
mmu-miR-24-3p

microRNA set: Slc25a25
